Organism: Homo sapiens
Source: ChEA3 tissue library, hematopoietic
Content: genes co-expressed with the factor in samples of this tissue

Co-expressed genes (300):
RHBDL2, RP11-424I3.1, RP11-47G4.1, RP1-85D24.4, RP11-983C2.1, CTD-3020H12.3, RP11-529P9.1, RP11-358N4.5, RP11-529A4.9, HPRT1P3, RP11-646E18.3, OR7E97P, F11, CTA-85E5.7, IL25, OR4D6, UBTFL2, PGBD4P2, AC005176.3, PHB2P1, AL050303.11, PPP1R26P2, RP11-164A6.1, MKRN6P, CKBP1,
TRAV11, IFNL4P1, RP3-407E4.3, SNURFL, SLCO1B1, OR4A9P, IFNL3, FMO2, CTD-2144E22.11, AC016908.1, RP11-69H7.4, SSU72L2, KDELR3, SNX33P1, CLEC4GP1, RIMS1, OR4Q3, MTND1P30, RP11-339A11.1, MTATP6P17, OR11H5P, FAM166AP6, OOEP, ZNF26, RP5-1136G13.1,
OR7E22P, SLC22A2, POU4F3, RP11-510P12.1, RP1-69B13.2, RP11-530I17.2, RP11-640M9.4, CASP8, AC112229.6, RP11-91K8.4, MAS1LP2, RP11-692E14.1, OR6Y1, RP11-46D6.4, ZBTB46, RCC2P8, RP11-109E12.4, OR11H6, RP11-50I19.1, ACTN4P2, PEX11A, H3P26, BNIP3P4, BMP6P1, GTF2H2B,
SPANXN5, KRT18P11, VN1R3, MOG, CCDC122, MTCO1P54, EIF3EP2, RP11-768G3.1, GSTA5, WFDC5, AL360294.1, CDC14C, COMMD4, LARGE1, FOXD4L4, RAD9B, USP12PX, AC130709.1, GTF2IP7, RP11-68E19.1, RFX1, IGFL3, TRIM49D2, KRT32, IGBP1P4,
INTS6P1, AKAP4, RP4-725K1.1, AC002519.6, RP11-713P14.1, CTB-52I2.4, POLE2, RP11-578F21.3, RP11-478B9.3, TRIM60, RGS8, AC010980.2, PRDM5, TIGD1, SPRED3, INHBC, CETN1, CTF2P, AC006326.3, CTBP2P7, C1DP3, NIFKP1, PATE4, GTSE1, NEO1,
CH507-210P18.3, GRID2IP, MAEL, MTND6P16, SYNPR, IFNL2, IHH, CTD-2619J13.1, SDHCP4, CCDC159, FXYD6P2, RP11-730A19.5, BRIP1, AP002962.1, GPR137C, OR11I1P, CSTPP1, GSTA2, DHRS7, AC008265.2, GTF2A1L, SLC36A3, ZNF37BP, RP11-169L17.3, CFAP70,
TIAM1, PPP1R13L, ZNF99, RP11-471B18.1, KNG1, GPR37L1, KLHDC4, CNN1, XRCC6P1, RP11-440D17.2, RP11-534P19.1, MTND2P12, RP11-707G14.8, RASEF, FCRL5, IMMTP1, H6PD, SLC30A4, FAM114A1, IZUMO2, S1PR2, WHAMMP2, FBLIM1, PDCD6IPP2, DRD5P1,
TMEM236, RP11-1223D19.5, RP11-804M7.1, ANKRD30B, ADGRE1, TOPORSLP, LHX9, FRMD1, CAPS, GTPBP10, FUT2, CTD-2114J12.1, LRRTM4, BRCA2, VN1R38P, VN2R17P, ZNF599, ZNF480, ZIM3, KLF2P1, SLC25A16, PEX26, AP4S1, RP11-166N6.3, ERICH5,
CLDN2, CA15P1, FAM153B, TEX38, OR7E24, ARK2C, RP11-597A11.4, SYT5, RP11-529J17.1, AC133644.3, ZNF383, DENND2C, ACADL, RP11-162A12.3, CP, KCNG3, C6, SLC2A3P4, AC007383.6, TRIM49, PGBD2, GSTT4, MGAT4C, DUX4L9, COPS7B,
LSM3P5, PSD2, RP11-488L18.3, FBXO48, HMGN1P17, RP11-1079K10.1, DNAH3, SLC67A1, AC000095.9, RP11-12A20.7, COMMD10, P2RX3, APBA3, TSLIG3C, PGBD4, SCN3B, RNF151, ABCC10, PABPC1P7, CFAP251, ADGRG2, DSG1, REEP2, RP11-1348G14.1, NCMAP,
TCF23, CCL20, HMCN2, TIMM8AP1, APOD, ACTR3B, ELF3, HSD17B13, RP11-111M22.2, GRM7, EBPL, SRCIN1, HSD11B1L, PAWR, SRARP, FITM2, PMS1, CIMIP5, GP6, METTL8, KCNE4, GTF2IRD1, WDR7, PIF1, AC092933.4,
YWHAQP5, CA13, IL17RC, OR52J1P, TRAPPC12, CHP2, RHBG, HOMER2, ITGAE, SLCO1A2, NLRP11, SHROOM4, OR7A11P, IL23R, SERPINA10, OR1AB1P, PEX13, ZNF382, RPL7P41, MAS1, ELMOD3, DAPK2, AC025335.1, SSTR2, RPL23AP82

Transcription factor: POU5F2 (POU domain class 5, transcription factor 2)
